Organism: Rattus norvegicus
Source: Alliance of Genome Resources disease annotations
Evidence codes: IEA electronic annotation

Associated genes (3):
- Gjb2 (gap junction protein, beta 2): implicated via orthology, IEA based on GJB2 (Hsa), Gjb2 (Mmu)
- Gjb3 (gap junction protein, beta 3): implicated via orthology, IEA based on GJB3 (Hsa)
- Gjb6 (gap junction protein, beta 6): implicated via orthology, IEA based on GJB6 (Hsa), Gjb6 (Mmu)

Disease: autosomal recessive nonsyndromic deafness 1A
An autosomal recessive nonsyndromic deafness that is characterized by prelingual onset with usually stable hearing loss and has material basis in mutation in the GJB2 gene on chromosome 13q12.
Identifier: DOID:0110475
Synonyms: autosomal recessive deafness 1A; AUTOSOMAL RECESSIVE DEAFNESS TYPE 1A; AUTOSOMAL RECESSIVE NONSYNDROMIC HEARING LOSS 1A; DFNB1A; digenic deafness GJB2/GJB3; digenic deafness GJB2/GJB6
Parent terms: is a autosomal recessive nonsyndromic deafness; is a digenic disease
